# A0A126GW21 (part 2 of 3)

Organism: Homo sapiens
Source: GTRD 20.06
Method: at least one ChIP-seq meta-cluster of the factor in the promoter, -1000 to +100 bp from the transcription start site

Bound genes, continued:
ENSG00000260209, ENSG00000260213, ENSG00000260233, ENSG00000260249, ENSG00000260281, ENSG00000260282, ENSG00000260342, ENSG00000260404, ENSG00000260430, ENSG00000260493, ENSG00000260498, ENSG00000260565, ENSG00000260608, ENSG00000260657, ENSG00000260669, ENSG00000260714, ENSG00000260729, ENSG00000260735, ENSG00000260774, ENSG00000260874, ENSG00000260927, ENSG00000261029, ENSG00000261067, ENSG00000261215, ENSG00000261220,
ENSG00000261242, ENSG00000261348, ENSG00000261420, ENSG00000261423, ENSG00000261459, ENSG00000261575, ENSG00000261595, ENSG00000261717, ENSG00000262001, ENSG00000262099, ENSG00000262481, ENSG00000262660, ENSG00000262728, ENSG00000263020, ENSG00000263212, ENSG00000263551, ENSG00000263627, ENSG00000263809, ENSG00000263884, ENSG00000263934, ENSG00000264070, ENSG00000264289, ENSG00000264300, ENSG00000264488, ENSG00000264538,
ENSG00000264845, ENSG00000264920, ENSG00000265008, ENSG00000265428, ENSG00000266202, ENSG00000266373, ENSG00000266969, ENSG00000267001, ENSG00000267110, ENSG00000267140, ENSG00000267147, ENSG00000267228, ENSG00000267278, ENSG00000267299, ENSG00000267314, ENSG00000267322, ENSG00000267335, ENSG00000267422, ENSG00000267475, ENSG00000267477, ENSG00000267594, ENSG00000267598, ENSG00000267699, ENSG00000267740, ENSG00000267905,
ENSG00000267986, ENSG00000268061, ENSG00000268133, ENSG00000268173, ENSG00000268186, ENSG00000268266, ENSG00000268643, ENSG00000268750, ENSG00000268790, ENSG00000269139, ENSG00000269145, ENSG00000269303, ENSG00000269307, ENSG00000269476, ENSG00000269533, ENSG00000269590, ENSG00000269755, ENSG00000269859, ENSG00000269921, ENSG00000270177, ENSG00000270316, ENSG00000270344, ENSG00000270419, ENSG00000270673, ENSG00000270876,
ENSG00000271002, ENSG00000271040, ENSG00000271099, ENSG00000271335, ENSG00000271443, ENSG00000271853, ENSG00000271888, ENSG00000271938, ENSG00000271949, ENSG00000271991, ENSG00000272081, ENSG00000272086, ENSG00000272145, ENSG00000272146, ENSG00000272162, ENSG00000272172, ENSG00000272192, ENSG00000272195, ENSG00000272205, ENSG00000272259, ENSG00000272269, ENSG00000272274, ENSG00000272277, ENSG00000272410, ENSG00000272438,
ENSG00000272459, ENSG00000272523, ENSG00000272524, ENSG00000272525, ENSG00000272657, ENSG00000272662, ENSG00000272663, ENSG00000272677, ENSG00000272692, ENSG00000272721, ENSG00000272741, ENSG00000272762, ENSG00000272772, ENSG00000272869, ENSG00000272894, ENSG00000272896, ENSG00000272916, ENSG00000272921, ENSG00000272931, ENSG00000272980, ENSG00000273015, ENSG00000273049, ENSG00000273084, ENSG00000273137, ENSG00000273154,
ENSG00000273184, ENSG00000273189, ENSG00000273299, ENSG00000273340, ENSG00000273341, ENSG00000273432, ENSG00000273509, ENSG00000273512, ENSG00000273677, ENSG00000274259, ENSG00000274322, ENSG00000274430, ENSG00000274605, ENSG00000274760, ENSG00000274922, ENSG00000275294, ENSG00000275630, ENSG00000275646, ENSG00000275674, ENSG00000276074, ENSG00000276087, ENSG00000276089, ENSG00000276302, ENSG00000276386, ENSG00000276690,
ENSG00000276784, ENSG00000276805, ENSG00000276991, ENSG00000277108, ENSG00000277112, ENSG00000277142, ENSG00000277324, ENSG00000277502, ENSG00000277524, ENSG00000277602, ENSG00000277830, ENSG00000278013, ENSG00000278144, ENSG00000278822, ENSG00000279063, ENSG00000279093, ENSG00000279140, ENSG00000279329, ENSG00000279472, ENSG00000279491, ENSG00000279691, ENSG00000279708, ENSG00000279742, ENSG00000279753, ENSG00000279799,
ENSG00000279840, ENSG00000279865, ENSG00000279886, ENSG00000279901, ENSG00000280040, ENSG00000280129, ENSG00000280161, ENSG00000280225, ENSG00000280247, ENSG00000280277, ENSG00000280303, ENSG00000280331, ENSG00000280359, ENSG00000280417, ENSG00000280426, ENSG00000280440, ENSG00000280530, ENSG00000280537, ENSG00000280671, ENSG00000280717, ENSG00000280734, ENSG00000280890, ENSG00000280987, ENSG00000281010, ENSG00000281126,
ENSG00000281311, ENSG00000282278, ENSG00000282682, ENSG00000282827, ENSG00000282836, ENSG00000282870, ENSG00000282995, ENSG00000283143, ENSG00000283151, ENSG00000283156, ENSG00000283189, ENSG00000283196, ENSG00000283224, ENSG00000283352, ENSG00000283411, ENSG00000283580, ENSG00000283590, ENSG00000283619, ENSG00000283635, ENSG00000283663, ENTPD3-AS1, ENTPD5, ENTPD6, ENTPD8, ENTREP3,
EOGT, EOLA1, EOLA1-DT, EOLA2-DT, EOMES, EP300-AS1, EP400, EPB41, EPB41L4A, EPB41L4B, EPC1, EPC2, EPG5, EPHA2, EPHA5, EPHA5-AS1, EPHA6, EPHB1, EPHB2, EPHB4, EPHX1, EPIC1, EPM2A, EPM2A-DT, EPN1,
EPN3, EPOR, EPS15, EPS15L1, EPS8, ERAP1, ERBB2, ERBB3, ERBIN, ERC1, ERCC1, ERCC5, ERCC6L2, ERCC6L2-AS1, ERF, ERG28, ERGIC2, ERH, ERI1, ERI2, ERI3, ERICH1, ERICH6, ERICH6-AS1, ERLEC1,
ERLIN1, ERLIN2, ERMAP, ERMARD, ERMP1, ERN1, ERN2, ERO1A, ERP29, ERP44, ERV3-1, ERVK3-1, ESCO1, ESCO2, ESF1, ESPL1, ESRRA, ESS2, ESYT1, ETF1, ETFA, ETFB, ETFBKMT, ETFRF1, ETHE1,
ETNK1, ETNK1-DT, ETS1, ETS2, ETV2, ETV3, ETV4, ETV5, ETV6, EVI5, EVI5L, EWSAT1, EWSR1, EXD3, EXOC2, EXOC3, EXOC3L1, EXOC3L4, EXOC5, EXOC6, EXOC6B, EXOC7, EXOC8, EXOSC1, EXOSC10,
EXOSC3, EXOSC4, EXOSC7, EXOSC8, EXOSC9, EXT1, EXT2, EXTL3, EXTL3-AS1, EZH2, EZR, F12, FAABTP, FAAP100, FAAP20, FAAP24, FABP5P3, FADS1, FADS3, FAF1, FAF2, FAHD1, FALEC, FAM110A, FAM111A,
FAM111A-DT, FAM114A2, FAM117A, FAM133B, FAM13A, FAM149A, FAM149B1, FAM151B-DT, FAM156A, FAM161A, FAM167A, FAM168A, FAM168B, FAM169A, FAM171A1, FAM171A2, FAM171B, FAM174B, FAM174C, FAM193A, FAM193B, FAM199X, FAM20B, FAM217B, FAM218A,
FAM219B, FAM21EP, FAM221A, FAM222A, FAM227B, FAM228B, FAM229B, FAM234A, FAM241A, FAM241B, FAM3C, FAM43A, FAM47E, FAM47E-STBD1, FAM50B, FAM53A, FAM53B, FAM76A, FAM81A, FAM86B3P, FAM86EP, FAM86JP, FAM8A1, FAM91A1, FAN1,
FANCA, FANCB, FANCD2, FANCE, FARSA, FASN, FASTK, FASTKD2, FASTKD4, FASTKD5, FAT1, FAXC, FBLL1, FBLN1, FBN1, FBN1-DT, FBXL12, FBXL13, FBXL14, FBXL5, FBXL9P, FBXO11, FBXO16, FBXO17, FBXO2,
FBXO21, FBXO25, FBXO28, FBXO30, FBXO31, FBXO33, FBXO34, FBXO34-AS1, FBXO36, FBXO4, FBXO42, FBXO43, FBXO45, FBXO46, FBXO6, FBXO7, FBXW11, FBXW2, FBXW5, FBXW7, FBXW8, FCGRT, FCHO1, FCHO2, FDFT1,
FDPS, FDX1, FDX2, FDXR, FECH, FERMT2, FGD5, FGD6, FGF1, FGF14-AS2, FGF2, FGF8, FGF9, FGFR1, FGFR1OP2, FGFR4, FHIP1A, FHIP1A-DT, FHIP1B, FHIP2A, FHL1P1, FHL2, FHOD3, FIBP, FICD,
FIGNL2-DT, FIP1L1, FITM2, FKBP10, FKBP14, FKBP1A, FKBP1B, FKBP3, FKBP4, FLII, FLJ33534, FLNA, FLNB, FLNB-AS1, FLOT2, FLT3LG, FLT4, FLVCR1, FLVCR1-DT, FLVCR2, FLYWCH1, FLYWCH2, FMC1, FMC1-LUC7L2, FMNL1,
FMNL2, FMNL3, FN3K, FNBP1, FNDC3A, FNIP2, FNTA, FNTB, FOSB, FOSL1, FOSL2, FOXA1, FOXA3, FOXD1, FOXD3, FOXD3-AS1, FOXF2, FOXJ2, FOXJ3, FOXK1, FOXK2, FOXM1, FOXN2, FOXN3, FOXO3,
FOXP4, FOXP4-AS1, FOXRED1, FOXRED2, FPGS, FPGT, FPGT-TNNI3K, FRA10AC1, FRAT2, FREM2, FRG1, FRG1-DT, FRG1BP, FRG1HP, FRMD3, FRMD6, FRS2, FRS3, FRYL, FSAF1, FSIP2, FSTL3, FTCD, FTH1, FTO,
FTSJ1, FTSJ3, FUBP1, FUBP3, FUCA1, FUCA2, FUS, FUZ, FXN, FXR1, FXR2, FYTTD1, FZD1, FZD2, FZD5, FZD8, G3BP1, G3BP2, G6PC3, G6PD, GAB1, GABARAP, GABARAPL1, GABARAPL2, GABBR1,
GABBR2, GABPA, GABPB2, GADD45A, GADD45B, GAK, GALC, GALE, GALK1, GALK2, GALM, GALNS, GALNT10, GALNT11, GALNT12, GALNT17, GALNT4, GALNT7, GALNT7-DT, GALT, GANC, GAPDH, GAPVD1, GAR1, GAR1-DT,
GAREM1, GAREM2, GARIN5A, GARNL3, GARRE1, GARS1, GAS2, GAS2L1, GAS6-DT, GAS7, GATA2, GATA3, GATA3-AS1, GATAD1, GATAD2A, GATAD2B, GATB, GATC, GATM, GBA1, GBA1LP, GBA2, GCA, GCAT, GCC2,
GCDH, GCFC2, GCH1, GCLC, GCLM, GCN1, GCNT1, GCNT2, GCSH, GDAP1, GDE1, GDI1, GDI2, GDPD1, GDPD5, GDPGP1, GEMIN2, GEMIN4, GEMIN5, GEMIN6, GEMIN7, GEMIN8, GET4, GFI1B, GFM1,
GFOD1, GFY, GGA1, GGA2, GGA3, GGACT, GGCTP1, GGCX, GGH, GGPS1, GHR, GID4, GID8, GIN1, GINM1, GIPC1, GIPC2, GKAP1, GLB1, GLB1L, GLDC, GLI1, GLI2, GLI4, GLIDR,
GLIPR1L1, GLIPR1L2, GLRA2, GLS, GLT8D1, GLT8D2, GLTP, GLUD1P2, GLUD1P3, GLYATL1-AS1, GMEB1, GMFB, GMIP, GMPPA, GMPPB, GMPR2, GMPS, GNA13, GNAI2, GNAL, GNAQ, GNAS, GNB1L, GNB2, GNE,
GNG11, GNG5, GNPAT, GNPDA1, GNPNAT1, GNPTAB, GNRHR2, GOLGA1, GOLGA2, GOLGA3, GOLGA4-AS1, GOLGA7, GOLGA8B, GOLIM4, GOLPH3, GOLT1B, GON7, GOPC, GORAB-AS1, GORASP1, GORASP2, GOSR1, GOT2, GPAM, GPANK1,
GPAT3, GPATCH2, GPATCH4, GPATCH8, GPBP1L1, GPC1, GPC4, GPC6, GPCPD1, GPI, GPKOW, GPN1, GPN2, GPR108, GPR137, GPR158, GPR17, GPR19, GPR199P, GPR21, GPR3, GPR89P, GPS2, GPSM3, GPT2,
GPX4, GPX8, GRAMD1A, GRAMD1C, GRB2, GRB7, GRHPR, GRIFIN, GRIK3, GRIK4, GRIN3B, GRK4, GRK5, GRK6, GRM1, GRN, GRPEL1, GRPEL2, GRSF1, GSAP, GSE1, GSEC, GSG1L, GSK3B, GSK3B-DT,
GSPT1, GSTA4, GSTCD, GSTO2, GSTZ1, GTF2A1, GTF2A2, GTF2B, GTF2E1, GTF2F2, GTF2H1, GTF2H2C, GTF2H4, GTF2H5, GTF2I, GTF2IP12, GTF2IRD1, GTF3C1, GTF3C2, GTF3C2-AS2, GTF3C3, GTF3C5, GTF3C6, GTPBP3, GTPBP4,
GUCD1, GUF1, GUSB, GVQW3, GXYLT1, GXYLT2, GYS1, H1-10, H1-9P, H2AC13, H2AC15, H2AC21, H2AC6, H2AX, H2AZ1, H2AZ2, H2AZ2-DT, H2BC13, H2BC15, H2BC26, H2BC4, H2BC6, H3-3B, H3C1, H3C9P,
H3P3, H3P32, H4C11, H4C12, H4C2, H4C4, H4C5, H4C6, H6PD, HABP4, HACD2, HACD3, HACE1, HACL1, HADHA, HADHB, HAGH, HAPLN1, HAPSTR1, HARBI1, HARS1, HARS2, HAS3, HASPIN, HAT1,
HAUS2, HAUS4, HAUS8, HAX1, HBEGF, HBP1, HCCS, HCCS-DT, HCFC1, HCFC2, HCG15, HCG27, HCG9, HCN3, HCP5, HCRTR1, HDAC1, HDAC10, HDAC3, HDAC8, HDAC9, HDDC3, HDGF, HDGFL2, HDGFL3,
HDHD3, HDLBP, HEATR5A, HEATR5A-DT, HECTD2, HECW2, HELLS, HELZ, HEMK1, HEMK2, HEPH, HERC1, HERC3, HERC5, HERC6, HERPUD1, HES1, HEXA, HEXA-AS1, HEXB, HEXIM1, HEXIM2, HEY1, HEY2, HEY2-AS1,
HEYL, HGH1, HGS, HHAT, HHEX, HIBADH, HIBCH, HIF1A-AS3, HIF1AN, HIGD2A, HIKESHI, HILPDA, HILPDA-AS1, HINFP, HINT2, HINT3, HIP1, HIPK1, HIPK1-AS1, HIPK3, HIRA, HIST1H3B, HIVEP2, HLA-A, HLA-C,
HLA-DMA, HLA-F, HLA-F-AS1, HLTF, HM13, HMBS, HMCES, HMG20A, HMGA1, HMGA2, HMGA2-AS1, HMGB1, HMGB2, HMGCL, HMGCR, HMGCS1, HMGN3-AS1, HMGN4, HMGXB3, HMGXB4, HMOX1, HMOX2, HMX1, HNRNPA0, HNRNPA1,
HNRNPA2B1, HNRNPAB, HNRNPD, HNRNPDL, HNRNPF, HNRNPH1, HNRNPK, HNRNPLL, HNRNPU, HNRNPUL1, HNRNPUL2, HNRNPUL2-BSCL2, HOMER2, HOMER3, HOMEZ, HOOK2, HOOK3, HOTAIRM1, HOXA1, HOXA13, HOXA4, HOXA5, HOXA9, HOXB5, HOXC10,
HOXC5, HOXD8, HOXD9, HPCAL1, HPS1, HPS4, HPS5, HRK, HS1BP3, HS2ST1, HS3ST2, HS6ST1, HSBP1, HSD11B1L, HSD17B1-AS1, HSD17B11, HSD17B12, HSD17B14, HSD17B4, HSD17B6, HSDL1, HSF2, HSP90AA1, HSP90AB1, HSPA12A,
HSPA1A, HSPA1B, HSPA1L, HSPA2, HSPA2-AS1, HSPA4, HSPA4L, HSPA6, HSPA8, HSPA9, HSPB2, HSPB2-C11orf52, HSPB6, HSPBAP1, HSPBP1, HSPG2, HSPH1, HTD2, HTR7, HTR7P1, HTRA2, HTT, HTT-AS, HUS1, HYAL3,
HYOU1, IARS1, IARS2, IARS2P1, IBTK, ICA1L, ICAM3, ICE1, ICE2, ICMT, ICMT-DT, ID1, ID2-AS1, IDE, IDH1, IDH1-AS1, IDH3A, IDI1, IDS, IDUA, IER2, IER3IP1, IER5, IFFO1, IFFO2,
IFI27L1, IFI6, IFNAR2, IFNGR1, IFRD2, IFT140, IFT20, IFT22, IFT25, IFT38, IFT46, IFT52, IFT56, IFT57, IFT74, IFT74-AS1, IFT80, IFTAP, IGF1R, IGF2BP2, IGF2BP3, IGFBP3, IGFL4, IGFLR1, IGHMBP2,
IGHV3-36, IGKV6D-41, IGSF1, IGSF11, IGSF9B, IKZF5, IL12A, IL12B, IL13RA1, IL17D, IL17RA, IL17RC, IL18R1, IL1RAP, IL23A, IL5, IL6R, IL6ST, IL6ST-DT, ILF2, ILK, ILRUN, ILRUN-AS1, IMMP1L, IMMP2L,
IMMT, IMP3, IMP4, IMPA1, IMPA2, IMPACT, IMPDH1, INAFM1, INAVA, INCA1, INCENP, ING4, INHBA, INIP, INKA1, INKA2, INO80B, INO80B-WBP1, INO80C, INPP1, INPP4A, INPP5A, INPP5B, INPP5E, INPP5F,
INPP5K, INPPL1, INSR, INTS1, INTS10, INTS11, INTS12, INTS13, INTS14, INTS15, INTS2, INTS4, INTS5, INTS6, INTS6-AS1, INTS7, IP6K2, IPMK, IPO11, IPO13, IPO4, IPO7, IPO8, IPPK, IQANK1,
IQCB1, IQCE, IQCH, IQGAP2, IQSEC1, IQSEC3, IRAG1-AS1, IRAK1, IRAK2, IRAK4, IREB2, IRF2, IRF2-DT, IRF2BP1, IRF2BP2, IRF3, IRF9, IRGQ, IRX5, ISCA1, ISG15, ISG20L2, ISLR2, ISM1, ISOC1,
IST1, ISY1, ISY1-RAB43, ITFG1, ITFG2, ITFG2-AS1, ITGA3, ITGA5, ITGA7, ITGAE, ITGB1, ITGB1BP1, ITGB3BP, ITGB5, ITGB8, ITM2C, ITPKC, ITPR1, ITPR2, ITPR3, IWS1, IZUMO4, JADE1, JADE2, JADE3,
JAG2, JAGN1, JAK2, JAKMIP1, JAKMIP1-DT, JARID2, JARID2-AS1, JCAD, JHY, JKAMP, JMJD1C, JMJD4, JMJD6, JOSD1, JPH3, JPT1, JPT2, JPX, JRK, JUNB, JUND, JUP, KANK1, KANK2, KANK3,
KANSL1, KANSL1L, KANSL2, KANSL3, KANTR, KAT14, KAT2B, KAT5, KAT6A, KAT6B, KAT7, KAT8, KATNA1, KATNAL2, KATNIP, KAZALD1, KAZALD1-DT, KBTBD11-OT1, KBTBD3, KBTBD4, KBTBD6, KBTBD6-DT, KBTBD7, KBTBD8, KCMF1,
KCNAB2, KCNB1, KCNC4, KCNC4-DT, KCNG3, KCNH1, KCNH3, KCNIP2, KCNJ11, KCNJ4, KCNK4, KCNK4-CATSPERZ, KCNK5, KCNMB4, KCNN1, KCNQ2, KCNT1, KCTD10, KCTD14, KCTD15, KCTD18, KCTD19, KCTD20, KCTD21, KCTD21-AS1,
KCTD5, KCTD6, KCTD7, KCTD9, KDELR1, KDELR2, KDM1A, KDM2A, KDM3B, KDM4A, KDM4D, KDM5B, KDM5C, KDM6A, KDM7A, KDM7A-DT, KDM8, KDSR, KEAP1, KHDC1, KHK, KHNYN, KHSRP, KIAA0232, KIAA0319,
KIAA0319L, KIAA0513, KIAA0753, KIAA1143, KIAA1191, KIAA1328, KIAA1586, KIAA1671, KIAA1958, KIF13A, KIF14, KIF15, KIF16B, KIF18A, KIF1B, KIF1C, KIF21A, KIF22, KIF23, KIF23-AS1, KIF2A, KIF3B, KIF5B, KIFC2, KIFC3,
KIRREL3, KLC2, KLF11, KLF13, KLF16, KLF2, KLF2-DT, KLF3, KLF5, KLF6, KLHDC10, KLHDC2, KLHDC4, KLHDC8A, KLHDC8B, KLHL11, KLHL2, KLHL20, KLHL22, KLHL25, KLHL26, KLHL27, KLHL5, KLHL7, KLK10,
KLLN, KLRG1, KMO, KMT2A, KMT2B, KMT2C, KMT5A, KMT5C, KNL1, KPNA1, KPNA2, KPNA3, KPNA6, KPNB1, KPNB1-DT, KPTN, KRABD4, KRABD5, KRAS, KRR1, KRT8P12, KRTCAP2, KSR2, KXD1, KYAT1,
L2HGDH, L3HYPDH, LACTB, LACTB2, LACTB2-AS1, LAG3, LAMA5, LAMA5-AS1, LAMB2, LAMC1, LAMC3, LAMP1, LAMTOR2, LAMTOR3, LAMTOR4, LAMTOR5, LAMTOR5-AS1, LANCL2, LARGE1, LARGE1-AS1, LARP4, LARP4B, LARP7, LARS2, LASP1,
LBHD1, LBR, LCA5, LCIIAR, LCLAT1, LCN15, LCORL, LDAH, LDB1, LDHA, LDHB, LDLR, LEMD2, LENG8, LENG8-AS1, LEO1, LEPR, LEPROT, LEPROTL1, LETM1, LETMD1, LFNG, LGALS1, LGMN, LHFPL2,
LHFPL6, LHX2, LIAS, LIF-AS2, LIG4, LIMD1, LIMK2, LIN28B, LIN28B-AS1, LIN54, LIN7B, LIN9, LINC00052, LINC00240, LINC00339, LINC00466, LINC00467, LINC00471, LINC00472, LINC00574, LINC00620, LINC00662, LINC00680, LINC00839, LINC00853,
LINC00881, LINC00898, LINC00910, LINC00933, LINC00937, LINC01003, LINC01010, LINC01116, LINC01126, LINC01128, LINC01134, LINC01140, LINC01144, LINC01145, LINC01159, LINC01235, LINC01273, LINC01275, LINC01278, LINC01322, LINC01399, LINC01431, LINC01547, LINC01569, LINC01592,
LINC01600, LINC01607, LINC01623, LINC01635, LINC01664, LINC01730, LINC01775, LINC01844, LINC01852, LINC01923, LINC01962, LINC01998, LINC02028, LINC02029, LINC02166, LINC02168, LINC02193, LINC02226, LINC02259, LINC02324, LINC02338, LINC02352, LINC02356, LINC02366, LINC02387,
LINC02453, LINC02458, LINC02482, LINC02525, LINC02593, LINC02609, LINC02614, LINC02615, LINC02643, LINC02731, LINC02762, LINC02777, LINC02848, LINC02980, LINC02987, LINC03011, LINC03051, LINC03126, LINC03146, LINGO1, LITAF, LL0XNC01-250H12.3, LLGL2, LLPH, LLPH-DT,
LMBR1, LMBRD1, LMCD1, LMF2, LMNA, LMNB1, LMNB1-DT, LMNB2, LMNTD2, LMO7, LMO7-AS1, LMTK2, LMX1B, LMX1B-DT, LNC-LBCS, LNCOC1, LNP1, LNPEP, LNPK, LNX2, LOC100129589, LOC100130587, LOC100288637, LOC100419318, LOC100419928,
LOC100422399, LOC100506235, LOC100507053, LOC100652758, LOC100996437, LOC100996660, LOC101060035, LOC101927687, LOC101927702, LOC101927993, LOC101929270, LOC101929566, LOC101929609, LOC101929657, LOC102723971, LOC105369167, LOC105369728, LOC105371083, LOC105371240, LOC105372165, LOC105372295, LOC105372430, LOC105372480, LOC105372705, LOC105373974,
LOC105375977, LOC105376060, LOC105376805, LOC107984643, LOC107984851, LOC107984948, LOC107986277, LOC107986951, LOC122526780, LOC124900193, LOC124900217, LOC124900275, LOC124900316, LOC124900372, LOC124900430, LOC124900516, LOC124900531, LOC124901449, LOC124902453, LOC124902752, LOC124902769, LOC124903398, LOC124903750, LOC124903931, LOC124904048,
LOC124904522, LOC124904695, LOC124904890, LOC124904917, LOC124905119, LOC124906712, LOC124906892, LOC124909376, LOC127814295, LOC283683, LOC729732, LOC730098, LOC730668, LONRF1, LOXL3, LPCAT3, LPCAT4, LPIN1, LPIN2, LRATD2, LRFN2, LRIF1, LRP10, LRP12, LRP2BP,
LRP3, LRP4, LRP4-AS1, LRP5L, LRP6, LRPPRC, LRRC1, LRRC23, LRRC36, LRRC37A3, LRRC37A5P, LRRC37A6P, LRRC37B, LRRC42, LRRC46, LRRC47, LRRC49, LRRC57, LRRC58, LRRC59, LRRC71, LRRC75B, LRRC8A, LRRC8C, LRRC8C-DT,
LRRC8D, LRRD1, LRRFIP2, LRRIQ3, LSG1, LSM10, LSM11, LSM12, LSM2, LSM4, LSM5, LSM6, LSM8, LSR, LTB4R2, LTBP2, LTBP3, LTBP4, LTK, LTN1, LTV1, LUC7L, LUC7L3, LUZP1, LY6G5C,
LYPLA2, LYPLAL1, LYPLAL1-DT, LYRM7, LYRM9, LYSET, LYSMD1, LYSMD3, LYSMD4, LYST, LZIC, LZTR1, M6PR, MACF1, MACIR, MACO1, MACROD1, MACROH2A2, MAD1L1, MAD2L1, MAD2L1BP, MADCAM1, MAEA, MAFF, MAFK,
MAGEA4, MAGEF1, MAGI3, MAGIX, MAGOHB, MAHAC, MAIP1, MAK16, MALAT1, MALT1, MAML1, MAML2, MAML3, MAMLD1, MAMSTR, MAN1A2, MAN2A2, MAN2B2, MAN2C1, MANF, MAOA, MAP1B, MAP1LC3A, MAP1LC3B, MAP1S,
MAP2, MAP2K1, MAP2K3, MAP2K5, MAP2K5-DT, MAP3K1, MAP3K11, MAP3K12, MAP3K13, MAP3K14, MAP3K15, MAP3K2, MAP3K2-DT, MAP3K3, MAP3K4, MAP3K5, MAP3K6, MAP3K7, MAP3K8, MAP3K9, MAP3K9-DT, MAP4, MAP4K2, MAP4K3, MAP4K3-DT,
MAP6D1, MAP7D1, MAP9, MAPK11, MAPK12, MAPK14, MAPK1IP1L, MAPK6, MAPK6-DT, MAPK7, MAPK8IP2, MAPKAPK3, MAPKBP1, MAPRE2, MARCHF2, MARCHF3, MARCHF5, MARCHF6, MARCHF6-DT, MARCHF7, MARCKS, MARF1, MARK1, MARK2, MARK4,
MARS1, MARVELD1, MARVELD2, MAST1, MASTL, MAT2A, MATCAP1, MATCAP2, MAX, MAZ, MBD1, MBD2, MBD3L1, MBD6, MBL1P, MBNL1, MBOAT1, MBOAT2, MBOAT7, MBTD1, MBTPS1, MBTPS2, MCAT, MCEE, MCF2L,
MCF2L2, MCFD2, MCL1, MCM4, MCM5, MCM6, MCM7, MCM8, MCM8-AS1, MCMBP, MCOLN1, MCPH1, MCPH1-DT, MCRIP2, MCTP1, MCUB, MDC1, MDFIC, MDGA1, MDH1, MDH1B, MDH2, MDM2, MDM4, MDP1,
ME2, MEAF6, MECR, MED1, MED12L, MED13, MED13L, MED17, MED20, MED22, MED23, MED24, MED26, MED27, MED29, MED4, MED8, MEF2C, MEF2D, MEIS1, MEIS3, MEMO1, MEMO1P4, MEN1, MEPCE,
MERTK, METAP1, METAP1D, Metazoa_SRP, METRN, METTL1, METTL14, METTL14-DT, METTL15, METTL17, METTL21A, METTL23, METTL25B, METTL26, METTL27, METTL2A, METTL2B, METTL3, METTL4, METTL5, METTL9, MEX3A, MEX3B, MEX3C, MFAP3,
MFAP5, MFF, MFF-DT, MFGE8, MFNG, MFSD1, MFSD11, MFSD12, MFSD8, MGA, MGAT1, MGAT4B, MGAT5, MGAT5B, MGMT, MGRN1, MGST3, MHENCR, MIA2, MIA2-AS1, MIAT, MIATNB, MIB1, MICAL2, MICAL3,
MICALL1, MICALL2, MICB, MICU1, MICU2, MID1, MIDN, MIEF1, MIEF2, MIEN1, MIF, MIF4GD, MIF4GD-DT, MIGA2, MIIP, MINAR1, MINCR, MINDY2, MINDY2-DT, MINDY4, MINPP1, MIOS, MIR125A, MIR125B2, MIR129-2,
MIR1302-3, MIR132, MIR148A, MIR153-1, MIR1538, MIR1915, MIR1915HG, MIR193A, MIR193BHG, MIR199A2, MIR200CHG, MIR210, MIR210HG, MIR222, MIR22HG, MIR30A, MIR3124, MIR3147, MIR3147HG, MIR3178, MIR3180-5, MIR3181, MIR3188, MIR3190, MIR3193,
MIR320A, MIR346, MIR34AHG, MIR3613, MIR3659HG, MIR365A, MIR3661, MIR3665, MIR3678, MIR378D2HG, MIR3913-1, MIR3914-1, MIR3928, MIR3936HG, MIR4281, MIR4422HG, MIR4435-2HG, MIR4449, MIR4453HG, MIR4458HG, MIR4477A, MIR4482, MIR4500HG, MIR4515, MIR4519,
MIR4522, MIR4531, MIR4664, MIR4672, MIR4674, MIR4733, MIR4999, MIR5087, MIR5091, MIR5188, MIR548AW, MIR5695, MIR5696, MIR5708, MIR6068, MIR6076, MIR6089, MIR6720, MIR6781, MIR6815, MIR6853, MIR7155, MIR762HG, MIR7974, MIR9-1HG,
MIR933, MIR99AHG, MIR99B, MIRLET7E, MIS12, MIS18BP1, MISFA, MISO1, MISP3, MITD1, MKKS, MKNK2, MKRN1, MKRN2, MKRN3, MKS1, MKX, MLEC, MLF1, MLF1-DT, MLF2, MLKL, MLLT1, MLLT6, MLST8,
MLXIP, MLYCD, MMADHC, MMP14, MMP15, MMP28, MMS19, MND1, MNMIP1, MNT, MNX1, MOAP1, MOB1A, MOB3A, MOB4, MOCOS, MOGS, MOK, MON1A, MORF4L1, MORF4L2, MORN1, MORN2, MORN3, MORN5,
MOSPD1, MOSPD2, MOV10L1, MPC1, MPC2, MPDU1, MPDU1-AS1, MPDZ, MPG, MPHOSPH10, MPHOSPH8, MPHOSPH9, MPI, MPND, MPP3, MPPE1, MREG, MRFAP1L1, MRFAP1L2, MRNIP, MRNIP-DT, MRO, MROH1, MRPL1, MRPL10,
MRPL11, MRPL12, MRPL13, MRPL14, MRPL15, MRPL16, MRPL19, MRPL21, MRPL27, MRPL28, MRPL3, MRPL30, MRPL32, MRPL33, MRPL34, MRPL36, MRPL38, MRPL39, MRPL4, MRPL40, MRPL42, MRPL43, MRPL44, MRPL46, MRPL52,
MRPL53, MRPL54, MRPL58, MRPL9, MRPS10, MRPS11, MRPS14, MRPS15, MRPS16, MRPS17, MRPS18B, MRPS2, MRPS21, MRPS27, MRPS31, MRPS31P5, MRPS33, MRPS34, MRPS35, MRPS5, MRPS6, MRRF, MRTFA, MRTFB, MSANTD2,
MSANTD2-AS1, MSANTD3, MSANTD4, MSH2, MSH6, MSI1, MSI2, MSL2, MSMO1, MSMP, MSN, MSRA, MSRB1, MSRB2, MST1, MSTO1, MT1X, MT2A, MTA1, MTA2, MTA3, MTARC2, MTBP, MTCH1, MTCO3P12,
MTERF1, MTERF2, MTERF4, MTF1, MTF2, MTFP1, MTFR2, MTG1, MTHFD1, MTHFD1L, MTHFD2, MTHFD2L, MTHFSD, MTIF2, MTMR10, MTMR14, MTMR4, MTMR9, MTOR, MTPN, MTR, MTRES1, MTREX, MTRF1L, MTRFR,
MTRR, MTSS2, MTUS2, MTX1, MTX3, MUC1, MUS81, MUTYH, MVB12A, MXD1, MXI1, MXRA7, MYADM, MYBBP1A, MYBL1, MYBPC2, MYCBP2, MYCL, MYH10, MYH9, MYH9-DT, MYL11, MYL12-AS1, MYL12A, MYL12B,
MYL5, MYL6B, MYLIP, MYNN, MYO15B, MYO19, MYO1C, MYO1D, MYO5A, MYO9A, MYO9B, MYOF, MYOM2, MYOM3, MYPOP, MYRF, MZT1, MZT2B, N4BP2L2, N4BP3, NAA10, NAA15, NAA20, NAA25, NAA30,
NAA38, NAA40, NAA50, NAA50P2, NAA60, NAA80, NAB1, NABP2, NACA, NACC2, NADK2, NAE1, NAGK, NAGPA, NALT1, NAMPT, NAMPT-AS1, NANS, NAP1L1, NAP1L4, NAPA, NAPEPLD, NAPG, NARF, NARF-AS2,
NARS1, NARS2, NAT14, NAXE, NBAS, NBEAL1, NBEAL2, NBN, NBPF1, NBPF11, NBPF12, NBPF15, NBPF3, NBR2, NCAM1, NCAM1-AS2, NCAPD3, NCAPG2, NCAPH2, NCBP2, NCBP2AS2, NCDN, NCEH1, NCK1, NCK1-DT,
NCK2, NCKAP1, NCKAP5L, NCKIPSD, NCLN, NCOA2, NCOA4, NCOA6, NCOA7, NCOR1, NCOR2, NDC80, NDE1, NDFIP1, NDFIP2, NDFIP2-AS1, NDOR1, NDRG1, NDRG4, NDST1, NDST2, NDUFA11, NDUFA12, NDUFA7, NDUFAF1,
NDUFAF4, NDUFAF5, NDUFAF6, NDUFAF7, NDUFAF8, NDUFB1, NDUFB10, NDUFB11, NDUFB7, NDUFC1, NDUFC2, NDUFS1, NDUFS3, NDUFS4, NDUFS5, NDUFS6, NDUFV1, NDUFV1-DT, NDUFV2-AS1, NDUFV3, NEAT1, NEBL, NECAP1, NECAP2, NECTIN1,
NEDD1, NEDD4, NEDD8, NEDD8-MDP1, NEIL2, NEK1, NEK2, NEK4, NEK5, NEK7, NELFB, NELFCD, NELFE, NEMF, NEMP2, NEMP2-DT, NEO1, NEPRO-AS1, NEU1, NEU3, NEURL2, NEURL3, NEURL4, NEXN, NF1,
NF2, NFAT5, NFATC1, NFATC2, NFATC3, NFATC4, NFE2L1, NFE2L1-DT, NFE2L2, NFE2L3, NFIB, NFIL3, NFKBIA, NFKBID, NFKBIE, NFKBIZ, NFRKB, NFYB, NFYC, NGDN, NGFR, NGLY1, NGRN, NHERF1, NHLRC2,
NHLRC3, NHSL1, NHSL3, NICN1, NIF3L1, NIFK, NINJ1, NIPA1, NIPA2, NIPAL1, NIPAL3, NIPBL, NIPSNAP1, NIPSNAP2, NIPSNAP3B, NIT1, NIT2, NKAIN4, NKAP, NKAPD1, NKAPP1, NKD2, NKILA, NKIRAS2, NKTR,
NKX3-2, NLE1, NLGN2, NLGN4X, NLK, NLN, NLRP1, NMD3, NME1, NME1-NME2, NME2, NME4, NME6, NME7, NME9, NMNAT1, NMRAL1, NMRK1, NMT1, NOC3L, NOCT, NOD1, NOL10, NOL11, NOL12,
NOL6, NOL8, NOL9, NOM1, NOMO1, NOP10, NOP14, NOP16, NOP2, NORAD, NOS3, NOSIP, NOTCH1, NOTUM, NOXA1, NPAT, NPC1, NPEPPS, NPEPPSP1, NPHP1, NPHP3, NPHP3-ACAD11, NPHP3-AS1, NPHP4, NPHS1,
NPLOC4, NPM3, NPR3, NPRL3, NPTXR, NPW, NQO2, NQO2-AS1, NR1D1, NR1D2, NR1H2, NR1H3, NR2C1, NR2C2AP, NR2F1, NR2F6, NR4A1, NR4A2, NR4A3, NRAS, NRDC, NRDE2, NRG1, NRG2, NRIP1,
NRN1L, NRP2, NRSN2-AS1, NRXN1, NRXN2, NSD1, NSD2, NSD3, NSFL1C, NSG1, NSG2, NSL1, NSMCE2, NSMCE3, NSMCE4A, NSMF, NSUN2, NSUN3, NSUN4, NSUN5, NSUN6, NT5C2, NTF4, NTHL1, NTN1,
NTNG2, NTRK1, NTS, NUB1, NUBPL, NUCB2, NUCKS1, NUDC, NUDCD3, NUDT14, NUDT16, NUDT16-DT, NUDT16L1, NUDT17, NUDT19, NUDT19P5, NUDT3, NUDT4, NUDT7, NUDT9, NUF2, NUFIP2, NUMA1, NUMBL, NUP133,
NUP153, NUP160, NUP37, NUP43, NUP54, NUP58, NUP85, NUP88, NUP93, NUP93-DT, NUP98, NUS1, NUSAP1, NUTF2, NUTM1, NUTM2A-AS1, NVL, NXF1, NXNL2, NXPH3, NXT1, NYAP1, OAF, OAZ2, OAZ3,
OBSCN-AS1, OCIAD1, OCIAD2, OCLN, ODAD1, ODAD3, ODAD4, ODR4, OGFOD2, OGFR, OGG1, OGT, OIP5, OLA1, OLFM1, OLFM2, OLMALINC, OMA1, OOEP, OPA1, OPA3, OPHN1, OPTN, ORAI3, ORC5,
ORC6, OSBP2, OSBPL11, OSBPL1A, OSBPL3, OSBPL5, OSBPL6, OSBPL8, OSCP1, OSGEPL1, OSGEPL1-AS1, OSGIN2, OSMR, OSR2, OST4, OSTF1, OSTM1, OTOP2, OTUB2, OTUD1, OTUD3, OTUD4, OTUD6B, OTUD6B-AS1, OTUD7B,
OTX1, OVCA2, OVOL2, OXSR1, P2RX4, P3H1, P3H4, P4HA1, P4HTM, PA2G4, PAAF1, PABIR2, PABPN1, PACRG, PACRGL, PACS1, PACSIN2, PADI1, PAF1, PAFAH1B2, PAFAH2, PAIP1, PAIP2B, PAK1, PAK1IP1,
PAK2, PAK5, PALB2, PALLD, PALM, PALM2, PALM2AKAP2, PALM3, PALS1, PALS2, PAN2, PANK2, PANK4, PAPOLA, PAPSS1, PAQR3, PAQR4, PARAIL, PARD6A, PARD6G-AS1, PARG, PARGP1, PARK7, PARL, PARM1,
PARP1, PARP11, PARP12, PARP16, PARP2, PARP3, PARP8, PARPBP, PARS2, PATL1, PATL1-DT, PATZ1, PAWR, PAWRP1, PAX2, PAX6, PAXIP1, PBLD, PBRM1, PBX2, PBX3, PBX4, PCBD2, PCBP1, PCBP1-AS1,
PCBP2, PCBP4, PCCA, PCCB, PCDH1, PCDH9, PCDHA13, PCDHAC1, PCDHB10, PCDHB8, PCDHGA7, PCDHGB1, PCDHGB7, PCF11, PCGF1, PCGF3, PCGF3-AS1, PCGF5, PCLAF, PCMT1, PCMTD1, PCNA, PCNP, PCNT, PCNX1,
PCSK1N, PCSK4, PCSK5, PCSK7, PCTP, PCYOX1, PCYOX1L, PCYT1A, PDCD10, PDCD11, PDCD2L, PDCD4, PDCD6, PDCD6IP, PDCD7, PDCL, PDCL3, PDE3B, PDE4A, PDE4C, PDE4D, PDE4DIPP6, PDE5A, PDE6D, PDE7A,
PDE7B-AS1, PDE8A, PDE9A, PDF, PDIA4, PDIA5, PDIA6, PDIK1L, PDK3, PDLIM2, PDLIM5, PDP1, PDPK1, PDPR2P, PDS5A, PDS5B, PDSS2, PDXDC1, PDXK, PDZD2, PDZD4, PDZD7, PEA15, PEAK1, PEBP4,
PEF1, PELI1, PELI3, PELP1, PELP1-DT, PEMT, PEPD, PER2, PER3, PERP, PET117, PEX1, PEX10, PEX11B, PEX11G, PEX13, PEX14, PEX16, PEX19, PEX3, PFDN1, PFDN5, PFKFB3, PFKFB3-AS1, PFKFB4
